otospondylomegaepiphyseal dysplasia, autosomal recessive
Homo sapiens, Alliance of Genome Resources disease annotations

An osteochondrodysplasia that results from mutations autosomal recessive inheritance of mutations in the COL11A2 gene which results in enlargement of the located in epiphysis in located in hand and located in foot, distinct facial features, platyspondyly and hearing loss.

Identifier: DOID:0080026
Synonyms: chondrodystrophy with sensorineural deafness; Insley-Astley syndrome; mega-epiphyseal dwarfism; megaepiphyseal dwarfism; Nance Insley syndrome; Nance-Sweeney chondrodysplasia
Parent terms: is a autosomal recessive disease; is a sensorineural hearing loss; is a osteochondrodysplasia; is a Dwarfism
Evidence codes: IAGP association of genotype and phenotype; IEA electronic annotation

Associated genes (1):
- COL11A2 (collagen type XI alpha 2 chain): implicated via orthology, IEA based on Col11a2 (Mmu) | implicated, IAGP PMID:7859284; IAGP
